Organism: Mus musculus
Source: singleCellBase
Tissue: Embryos

Markers, PMID 30787436 (7):
- Acta2 (actin alpha 2, smooth muscle, aorta)
- Myl4 (myosin, light polypeptide 4)
- Myl7 (myosin, light polypeptide 7, regulatory)
- Nkx2-5 (NK2 homeobox 5)
- Smarcd3 (SWI/SNF related BAF chromatin remodeling complex subunit D3)
- Tagin
- Tnnt2 (troponin T2, cardiac)

Cell type: Cardiomyocytes, Embryos
Papers: A single-cell molecular map of Mouse gastrulation and early organogenesis
